GO term: male meiosis cytokinesis
Species: Macaca mulatta
Database: Gene Ontology annotations
Description: A cell cycle process that occurs as part of the male meiotic cell cycle and results in the division of the cytoplasm of a cell to produce two daughter cells.
Identifier: GO:0007112
Synonyms: cytokinesis after male meiosis; cytokinesis involved in male meiotic cell cycle
Parent terms: is a meiotic cytokinesis; part of male meiotic nuclear division
Aspect: biological process
Evidence codes: IBA biological aspect of ancestor

Genes annotated directly (1):
- SHCBP1L (SHC binding and spindle associated 1 like): involved in, IBA
